# Otx2 (orthodenticle homeobox 2)

Organism: Mus musculus
Source: RegNetwork

Targets (9):
- Alx4 (aristaless-like homeobox 4)
- Dmbx1 (diencephalon/mesencephalon homeobox 1)
- Dmrtc2 (doublesex and mab-3 related transcription factor like family C2)
- Emx1 (empty spiracles homeobox 1)
- Hoxb13 (homeobox B13)
- Mixl1 (Mix paired-like homeobox)
- Pou5f1 (POU domain, class 5, transcription factor 1)
- Tlx3 (T cell leukemia, homeobox 3)
- Zbtb3 (zinc finger and BTB domain containing 3)
